Relations of Homo sapiens CYP1A2 in MSigDB transcription factor motif sets, through Pathway Commons

CYP1A2 has its expression controlled by NF1.